Organism: Homo sapiens
Source: Enrichr library Rummagene signatures
Set type: gene sets mined from supplementary tables of open-access papers
Resource: https://rummagene.com/

Labelled down (36):
- RFPL2 (ret finger protein like 2)
- DNAH12 (dynein axonemal heavy chain 12)
- KPNA7 (karyopherin subunit alpha 7)
- TMEM60 (transmembrane protein 60)
- HERC6 (HECT and RLD domain containing E3 ubiquitin protein ligase family member 6)
- CNRIP1 (cannabinoid receptor interacting protein 1)
- DCAF4 (DDB1 and CUL4 associated factor 4)
- ZFP3 (ZFP3 zinc finger protein)
- LRRC36 (leucine rich repeat containing 36)
- DOP1A (DOP1 leucine zipper like protein A)
- RFPL4A (ret finger protein like 4A)
- CNBD2 (cyclic nucleotide binding domain containing 2)
- CNTRL (centriolin)
- ZP2 (zona pellucida glycoprotein 2)
- DUSP19 (dual specificity phosphatase 19)
- IQUB (IQ motif and ubiquitin domain containing)
- RFPL4AL1 (ret finger protein like 4A like 1)
- DNAI7 (dynein axonemal intermediate chain 7)
- H1-1 (H1.1 linker histone, cluster member)
- FAM161B (FAM161 centrosomal protein B)
- TIFA (TRAF interacting protein with forkhead associated domain)
- TEK (TEK receptor tyrosine kinase)
- SLC5A11 (solute carrier family 5 member 11)
- PAX9 (paired box 9)
- GNG5B (G protein subunit gamma 5B)
- BMP15 (bone morphogenetic protein 15)
- DCAF4L2 (DDB1 and CUL4 associated factor 4 like 2)
- RFPL1 (ret finger protein like 1)
- SYCP2 (synaptonemal complex protein 2)
- PLEKHG1 (pleckstrin homology and RhoGEF domain containing G1)
- INTU (inturned planar cell polarity protein)
- RFPL3 (ret finger protein like 3)
- COL6A6 (collagen type VI alpha 6 chain)
- GNG5 (G protein subunit gamma 5)
- DCAF4L1 (DDB1 and CUL4 associated factor 4 like 1)
- NR1H3 (nuclear receptor subfamily 1 group H member 3)

Gene set: PMC9473489-CTM2-12-e990-s010.xlsx-five Down DEGs list-Unnamed 14
Study: PMC9473489
